Organism: Homo sapiens
Source: miEAA, NPInter mature

microRNAs (7):
- hsa-miR-4770
- hsa-miR-134-5p
- hsa-miR-6088
- hsa-miR-665
- hsa-miR-3118
- hsa-miR-758-3p
- hsa-miR-143-3p

microRNA set: RP11-862L9.3
